GO term: ornithine decarboxylase activity
Species: Sus scrofa
Database: Gene Ontology annotations
Description: Catalysis of the reaction: L-ornithine + H+ = CO2 + putrescine.
Identifier: GO:0004586
Parent terms: is a carboxy-lyase activity
Aspect: molecular function
Evidence codes: IBA biological aspect of ancestor; IEA electronic annotation

Genes annotated directly (1):
- ODC1 (ornithine decarboxylase 1): enables, IEA

Shown not to apply (2):
- AZIN2 (antizyme inhibitor 2): enables, IBA
- LOC100520618 (ornithine decarboxylase): enables, IBA
